# GOMF_SODIUM_PHOSPHATE_SYMPORTER_ACTIVITY

Organism: Mus musculus
Source: MSigDB 2026.2.Mm, GO molecular function

sodium:phosphate symporter activity

Members (12):
Slc17a1, Slc17a2, Slc17a3, Slc17a4, Slc17a6, Slc17a7, Slc17a8, Slc20a1, Slc20a2, Slc34a1, Slc34a2, Slc34a3

Exact source: GO:0005436
